ceramide-1-phosphate phosphatase activity
Gallus gallus, Gene Ontology annotations

Catalysis of the reaction: ceramide-1-phosphate + H2O = ceramide+ phosphate.

Identifier: GO:0106235
Parent terms: is a lipid phosphatase activity
Aspect: molecular function
Evidence codes: IEA electronic annotation

Genes annotated directly (1):
- PLPP2 (phospholipid phosphatase 2): enables, IEA
